cell adhesive protein binding involved in AV node cell-bundle of His cell communication
Homo sapiens, Gene Ontology annotations

Binding to a protein or protein complex that results in the connection of an AV node cell with a bundle of His cell and contributes to the communication between the two cells.

Identifier: GO:0086082
Synonyms: cell adhesive protein binding involved in atrioventricular node cell-bundle of His cell communication
Parent terms: is a protein binding involved in heterotypic cell-cell adhesion
Aspect: molecular function
Evidence codes: IC inferred by curator

Genes annotated directly (1):
- CXADR (CXADR cell adhesion molecule): enables, IC PMID:18636119
